# cranial nerve palsy

Organism: Homo sapiens
Source: Harmonizome dataset DISEASES Text-mining Gene-Disease Association Evidence Scores
Set type: disease
Association: gene-disease associations from automated text-mining of biomedical literature
Measurement: association by text-mining

Genes (44):
- CFAP47 (cilia and flagella associated protein 47)
- TRAPPC10 (trafficking protein particle complex subunit 10)
- PGLS (6-phosphogluconolactonase)
- SLC25A16 (solute carrier family 25 member 16)
- PITX1 (paired like homeodomain 1)
- SCYL1 (SCY1 like pseudokinase 1)
- SDHC (succinate dehydrogenase complex subunit C)
- MBD1 (methyl-CpG binding domain protein 1)
- LAT (linker for activation of T cells)
- CLCN7 (Cl-/H+ antiporter 7)
- ANKH (ANKH inorganic pyrophosphate transport regulator)
- TCIRG1 (T cell immune regulator 1, ATPase H+ transporting V0 subunit a3)
- SDHD (succinate dehydrogenase complex subunit D)
- SDHB (succinate dehydrogenase complex iron sulfur subunit B)
- OMG (oligodendrocyte myelin glycoprotein)
- EFNA5 (ephrin A5)
- FLNB (filamin B)
- EFNB2 (ephrin B2)
- CPN1 (carboxypeptidase N subunit 1)
- HSPA9 (heat shock protein family A (Hsp70) member 9)
- CST7 (cystatin F)
- FXYD5 (FXYD domain containing ion transport regulator 5)
- CHRFAM7A (CHRNA7 (exons 5-10) and FAM7A (exons A-E) fusion)
- CRP (C-reactive protein)
- NCOA1 (nuclear receptor coactivator 1)
- GP1BA (glycoprotein Ib platelet subunit alpha)
- ADO (2-aminoethanethiol dioxygenase)
- POMC (proopiomelanocortin)
- MTHFR (methylenetetrahydrofolate reductase)
- ACE (angiotensin I converting enzyme)
- CSF1R (colony stimulating factor 1 receptor)
- MAG (myelin associated glycoprotein)
- SST (somatostatin)
- PRL (prolactin)
- MMP8 (matrix metallopeptidase 8)
- KLK3 (kallikrein related peptidase 3)
- ITGAL (integrin subunit alpha L)
- ITGB3 (integrin subunit beta 3)
- ALPG (alkaline phosphatase, germ cell)
- ALPP (alkaline phosphatase, placental)
- ALPL (alkaline phosphatase, biomineralization associated)
- CD79A (CD79a molecule)
- NOD2 (nucleotide binding oligomerization domain containing 2)
- F9 (coagulation factor IX)
